GO term: myeloid dendritic cell activation
Species: Rattus norvegicus
Database: Gene Ontology annotations
Description: The change in morphology and behavior of a dendritic cell resulting from exposure to a cytokine, chemokine, cellular ligand, or soluble factor.
Identifier: GO:0001773
Parent terms: is a myeloid leukocyte activation
Child terms with annotated genes: myeloid dendritic cell activation involved in immune response (3); myeloid dendritic cell differentiation (25)
Aspect: biological process
Evidence codes: IEA electronic annotation; ISO sequence orthology

Genes annotated directly (5):
- Cd99 (CD99 molecule (Xg blood group)): acts upstream of or within, ISO
- Pycard (PYD and CARD domain containing): involved in, IEA; ISO
- Pilrb1 (paired immunoglobin-like type 2 receptor beta 1): acts upstream of or within, ISO
- Hmgb1 (high mobility group box 1): involved in, ISO
- Stard7 (StAR-related lipid transfer domain containing 7): acts upstream of or within, ISO

Further genes annotated to more specific terms (27):
Batf, Batf2, Batf3, Camk4, Cd86, Csf2, Dcstamp, Dhrs2, Dock2, Gimap5, Il4, Irf4, Itgb6, Itgb8, Ltbr, Notch2, Pirb, Psen1, Rbpj, Relb, Slamf1, Spi1, Tgfb1, Tgfbr2, Tnfsf9,
Traf6, Ubd
